# vocal learning

Organism: Bos taurus
Source: Gene Ontology annotations
Aspect: biological process
Evidence codes: IEA electronic annotation

A behavioral process whose outcome is a relatively long-lasting behavioral change whereby an organism modifies innate vocalizations to imitate sounds produced by others.

Genes annotated directly: involved in, IEA (4):
HTT, CNTNAP2, STRA6, NRXN2

Identifier: GO:0042297
Parent terms: is a auditory behavior; is a imitative learning; is a learned vocalization behavior or vocal learning
